# basal cell layer of ureter

Organism: Mus musculus
Source: Alliance of Genome Resources curated wild-type expression
Aspect: anatomical structure

Genes expressed here (14):
- Trp63 (transformation related protein 63): (TS26, immunohistochemistry) PMID:35648290; (TS26, immunohistochemistry) PMID:32179912; 6 more
- Krt5 (keratin 5): (TS24, immunohistochemistry) PMID:32179912; (TS28, RNA in situ) PMID:35648290; 6 more
- Med1 (mediator complex subunit 1): (TS28, RNA in situ) PMID:9708794
- Notch1 (notch 1): (TS26, RNA in situ) PMID:35103284
- Col18a1 (collagen, type XVIII, alpha 1): (TS23, RNA in situ)
- Ctnnb1 (catenin beta 1): (TS28, RNA in situ); (TS26, immunohistochemistry) PMID:32179912
- Shh (sonic hedgehog signaling molecule): (TS23, RNA in situ)
- Wnt4 (WNT family member 4): (TS23, RNA in situ)
- Kpna2 (karyopherin subunit alpha 2): (TS23, RNA in situ)
- Postn (periostin, osteoblast specific factor): (TS23, immunohistochemistry) PMID:21855915
- Cdh1 (cadherin 1): (TS26, immunohistochemistry) PMID:32179912
- Mki67 (antigen identified by monoclonal antibody Ki 67): (TS26, immunohistochemistry) PMID:32179912
- Ezr (ezrin): (TS26, immunohistochemistry) PMID:32179912
- Jag2 (jagged 2): (TS26, RNA in situ) PMID:35103284; (TS24, RNA in situ) PMID:35103284

Identifier: EMAPA:28806
Parent terms: part of urothelium of ureter
